Compound: Diltiazem hydrochloride
Species: Homo sapiens
Database: DSigDB
Evidence: approved drug, ChEMBL activity

Targets (1):
- EHMT2 (euchromatic histone lysine methyltransferase 2): Potency 3162.3 nM
